Organism: Homo sapiens
Source: Harmonizome dataset DisGeNET Gene-Phenotype Associations
Set type: phenotype
Association: gene-phenotype associations curated from genetic association studies
Measurement: genetic association by data aggregation from genome-wide association and other genetic association studies

Genes (68):
AGPAT2 AIP ALOX5 ANTXR1 ANXA2 AVP BDNF BGLAP BSCL2 CAV1 CAVIN1 CCL11 CCN1 CD34 CGA CGB3 CGB5 CGB8 CLCN3 CLTC CREB1 CTNNB1 CXCL8 CYB5A CYP17A1
CYP1A1 CYP2B6 CYP2D6 DNMT3B ESR1 FCER2 FOS GPR101 GSTM1 GSTT1 HIF1A HPGDS IL15 IL1A IL1RN IL6 IL7 INHBA LMNA LOC105371045 MEFV MMP14 MOS MSTN MT-CO2
MUC16 MYL12A MYL12B NGF NOS3 OTC OXT OXTR PCNA PPARG PPIA PTGS2 PTH SERPINE1 SLC4A1 TNF TRPV1 VEGFA

Set: Dysmenorrhea
Pain during menstruation that interferes with daily activities. (Human Phenotype Ontology, HP_0100607)
Link: https://www.disgenet.org/browser/0/1/0/C0013390
